EPHA10 (Homo sapiens): relations recorded in curated interaction databases

EPHA10 interacts with BAG5 (IntAct/BioGRID) [PMID 35384245]; BANP (IntAct/BioGRID) [PMID 25416956]; CALM1 (BioGRID) [PMID 35384245]; CALM2 (IntAct/BioGRID) [PMID 35384245]; CALM3 (BioGRID) [PMID 35384245]; CALR (IntAct/BioGRID) [PMID 35384245]; CALU (IntAct/BioGRID) [PMID 35384245]; CAMK2D (IntAct/BioGRID) [PMID 25416956]; CANX (IntAct/BioGRID) [PMID 35384245]; CCDC86 (IntAct/BioGRID) [PMID 35384245]; CHID1 (IntAct/BioGRID) [PMID 35384245]; CHTOP (IntAct/BioGRID) [PMID 35384245]; CKAP4 (IntAct/BioGRID) [PMID 35384245]; CNBP (IntAct/BioGRID) [PMID 35384245]; CNPY2 (IntAct/BioGRID) [PMID 35384245]; CNPY3 (IntAct/BioGRID) [PMID 35384245]; COLGALT1 (IntAct/BioGRID) [PMID 35384245]; CRELD2 (IntAct/BioGRID) [PMID 35384245]; DDX27 (IntAct/BioGRID) [PMID 35384245]; DDX54 (IntAct/BioGRID) [PMID 35384245]; DDX56 (IntAct/BioGRID) [PMID 35384245]; DNAJB11 (IntAct/BioGRID) [PMID 35384245]; DNAJB12 (IntAct/BioGRID) [PMID 35384245]; DNAJC10 (IntAct/BioGRID) [PMID 35384245]; DNAJC16 (IntAct/BioGRID) [PMID 35384245].
EPHA10 interacts with DNAJC3 (IntAct/BioGRID) [PMID 35384245]; EMC1 (IntAct/BioGRID) [PMID 35384245]; EPHA7 (IntAct/BioGRID) [PMID 28514442, 33961781]; ERLIN2 (IntAct/BioGRID) [PMID 35384245]; ERO1A (IntAct/BioGRID) [PMID 35384245]; ERO1B (IntAct/BioGRID) [PMID 35384245]; ERP29 (IntAct/BioGRID) [PMID 35384245]; FAF2 (IntAct/BioGRID) [PMID 35384245]; FHL3 (IntAct/BioGRID) [PMID 25416956]; FKBP10 (IntAct/BioGRID) [PMID 35384245]; GANAB (IntAct/BioGRID) [PMID 35384245]; HLA-A (IntAct/BioGRID) [PMID 35384245]; HLA-C (IntAct/BioGRID) [PMID 35384245]; HSP90B1 (IntAct/BioGRID) [PMID 35384245]; HSPA1A (BioGRID) [PMID 35384245]; HSPA1B (BioGRID) [PMID 35384245]; HSPA4L (IntAct/BioGRID) [PMID 35384245]; HSPA7 (BioGRID) [PMID 35384245]; HYOU1 (IntAct/BioGRID) [PMID 35384245]; KRI1 (IntAct/BioGRID) [PMID 35384245]; LMAN1 (IntAct/BioGRID) [PMID 35384245]; LRPAP1 (IntAct/BioGRID) [PMID 35384245]; MANF (IntAct/BioGRID) [PMID 35384245]; MESD (IntAct/BioGRID) [PMID 35384245]; MIA2 (IntAct/BioGRID) [PMID 35384245].
EPHA10 interacts with MIA3 (IntAct/BioGRID) [PMID 35384245]; MRPS18B (IntAct/BioGRID) [PMID 35384245]; MYDGF (IntAct/BioGRID) [PMID 35384245]; MYO1C (IntAct/BioGRID) [PMID 35384245]; MYO6 (IntAct/BioGRID) [PMID 35384245]; NENF (IntAct/BioGRID) [PMID 35384245]; NOMO3 (IntAct/BioGRID) [PMID 35384245]; NUCB2 (IntAct/BioGRID) [PMID 35384245]; NUP210 (IntAct/BioGRID) [PMID 35384245]; P3H1 (IntAct/BioGRID) [PMID 35384245]; P4HA1 (IntAct/BioGRID) [PMID 35384245]; P4HB (IntAct/BioGRID) [PMID 35384245]; PDIA3 (IntAct/BioGRID) [PMID 35384245]; PDIA4 (IntAct/BioGRID) [PMID 35384245]; PLOD1 (IntAct/BioGRID) [PMID 35384245]; PLOD2 (IntAct/BioGRID) [PMID 35384245]; PLOD3 (IntAct/BioGRID) [PMID 35384245]; POGLUT3 (IntAct/BioGRID) [PMID 35384245]; PRDX4 (IntAct/BioGRID) [PMID 35384245]; PRKCSH (IntAct/BioGRID) [PMID 35384245]; RBM28 (IntAct/BioGRID) [PMID 35384245]; RBM34 (IntAct/BioGRID) [PMID 35384245]; RCN1 (IntAct/BioGRID) [PMID 35384245]; RPN1 (IntAct/BioGRID) [PMID 35384245]; RPN2 (IntAct/BioGRID) [PMID 35384245].
EPHA10 interacts with SDF2L1 (IntAct/BioGRID) [PMID 35384245]; SEL1L (IntAct/BioGRID) [PMID 35384245]; SEMG1 (IntAct/BioGRID) [PMID 35384245]; SERPINH1 (IntAct/BioGRID) [PMID 35384245]; STT3B (IntAct/BioGRID) [PMID 35384245]; TFAM (IntAct/BioGRID) [PMID 35384245]; TFCP2 (IntAct/BioGRID) [PMID 25416956]; TOR1AIP1 (IntAct/BioGRID) [PMID 35384245]; TXNDC12 (IntAct/BioGRID) [PMID 35384245]; TXNDC16 (IntAct/BioGRID) [PMID 35384245]; TXNDC5 (IntAct/BioGRID) [PMID 35384245]; UGGT1 (IntAct/BioGRID) [PMID 35384245]; ZNF121 (IntAct/BioGRID) [PMID 35384245]; ZNF326 (IntAct/BioGRID) [PMID 35384245].